Organism: Homo sapiens
Source: Harmonizome dataset Phosphosite Textmining Biological Term Annotations
Set type: biological term
Association: protein-biological term associations by occurrence of biological term in abstracts of publications describing phosphosite on protein
Measurement: association by text-mining

Genes (184):
AAK1, ABCC1, ADAM17, ADRB2, AKT1, AKTIP, AMBRA1, AMPH, ANXA1, ANXA2, AP2B1, AP2M1, APP, AQP2, AQP5, ARFIP1, ARRB1, ATM, ATP1A1, ATP7B, AURKA, AURKB, AVPR2, BCL2, BRSK1,
C2CD5, CACNA1B, CADPS, CAMK2A, CAMK2B, CAV1, CAV2, CAVIN1, CBL, CCT2, CD79A, CEBPA, CLASP2, CLCN3, CLIC5, CREB1, CYTH3, DAB2, DAG1, DAPP1, DBNL, DNAJC5, DNM1, DRD2, DYNLL1,
EGFR, EIF4EBP1, ENSA, EXOC4, EXOC7, EZR, FADD, FGFR1, FLT1, FPR2, FTH1, GABRG2, GAD2, GAPDH, GGA1, GGA3, GHRL, GJA1, GOLGA2, GORASP1, GRIA2, GSK3B, H3C1, HGS, HTT,
IL1A, INSR, IRF3, KIF13B, KLC1, KLC2, LAT, LGR5, LMTK1, LNPEP, LRRK1, M6PR, MAP2K1, MAPK1, MAPK3, MAPK8, MAPK9, MAPT, MC1R, MSN, MVB12B, MYL12B, MYO5A, MYO6, NCAM1,
NFKBIA, NHERF1, NOLC1, NPHP1, NPHS1, NSF, NUP210, OSBP, OSBPL9, OXSR1, PAM, PANX2, PDPK1, PFKFB2, PI4KB, PICK1, PIKFYVE, PIP5K1C, PLA2G4A, PLCG1, PLD1, PLN, PRKAA1, PRKCB, PRKD1,
PTK2B, PXN, RAB11FIP5, RAB3IP, RGS19, RIMS1, RPH3A, RPS6KA3, RPS6KB1, RTKN, RYR2, S100A9, SH2B2, SLC12A1, SLC12A3, SLC14A2, SLC18A2, SLC18A3, SLC2A4, SLC9A3, SNAP23, SNAP25, SNAP91, SNAPIN, SNPH,
SPTBN1, SRC, SSTR2, SSTR3, STK11, STK38, STK39, STX17, STX1A, STX1B, STXBP1, STXBP2, STXBP3, STXBP4, STXBP5, SYN1, SYN2, SYN3, SYNJ1, SYP, SYT1, SYT12, SYT4, SYTL1, TBC1D1,
TH, TPD52, TRHR, USO1, VAMP2, VAX2, WASL, WEE2, WNK1

Gene list: vesicles
